NAIF1 (nuclear apoptosis inducing factor 1)
Homo sapiens, ChEA3 tissue library, pancreas

Content: genes co-expressed with the factor in samples of this tissue

Co-expressed genes (300):
BRMS1, C19orf47, HPS6, ADRM1, GRWD1, TOMM40, THAP4, ADISSP, CTU2, THOP1, THAP11, PUF60, SNRPB, NOC2L, FAM53A, SART1, RRP12, RUVBL2, SLC35E4, FASTKD4, RRP9, FAM86C1P, ARMC6, RPUSD1, CDT1,
LRWD1, SUV39H1, JMJD4, DDX54, MCM5, WDR62, DHX37, TBL3, C11orf68, RRP1, IPO4, TSPAN4, LETM1, RPS6KA4, DDX49, SLC25A10, TYSND1, RBM42, HRAS, ERFE, CYC1, NSUN5, VARS1, SNTA1, RRP7A,
SNX8, PLK1, MCM2, IRAK1, PYCR3, WDR46, ATAD3A, ZNF696, ESPL1, NCAPH2, ZMYND19, PRPF6, PPP1CA, EIF6, MRPL4, POLA2, TPRA1, NLE1, QPCTL, NOC4L, CWF19L1, SMYD5, ASB13, PA2G4, KIF22,
ZNF530, ORAI1, MIEF2, OTX1, PPAN, ACD, FANCG, GTSE1, RNH1, INCENP, THOC6, TCOF1, CCNF, MEPCE, MTG2, GMEB2, SHC1, POLD2, KLF16, TK1, ARHGEF39, MYBL2, RITA1, UBAC1, ESS2,
RPUSD2, SRM, PUS1, BOP1, PACSIN3, CLN6, TEDC2, FOSL1, TMEM201, SCYL1, H2AX, KIFC1, SARS2, MYBBP1A, ADCK2, E2F4, PEX14, PES1, ZNF787, GPR137, IFRD2, MRGBP, TUBB4B, RPS6KB2, HSPBP1,
TIMM44, DCPS, HGH1, MON1A, TRAF2, NDUFV1, RELT, RCC1L, UBE2M, ZNF408, PPP1R14B, PGAM5, STK32C, E2F1, IMP4, TXNRD2, RAB35, MAF1, PKN3, UBOX5, ALYREF, BYSL, UBTD1, ISOC2, PHF19,
EEF1D, PEX10, SNX15, RPL8, DPF1, UCK2, CDAN1, MRM1, CAD, NLRX1, ZFPL1, FOXRED1, CENPB, TROAP, MRPL38, LRRC8E, TACC3, HROB, PSMC3, NUP93, TOP1MT, ENTREP3, FANCE, OSR2, PTDSS2,
DAGLB, TEAD4, WRAP53, AC112497.1, POLRMTP1, TUT1, NFKBIL1, POLR1G, C19orf33, RCE1, SAC3D1, C19orf48P, TRIM65, CDCA5, BAK1, RNF26, ZNF628, MCM7, TRMT61A, RP13-39P12.2, CDCA4, CDC20, DYNC2I2, CATSPERZ, RANGAP1,
ANKRD16, TIGD5, DPF2, TAF6L, BLOC1S3, CORO1B, NR2C2AP, MAP3K14, CCDC86, ZNF574, RGS9BP, NMRAL1, ST6GALNAC4, CLPB, DPH2, NELFE, RELA, AC012358.4, SF3B4, CHAF1A, DUS3L, NCLN, GTPBP6, SPC24, LMNA,
MRTO4, FJX1, ALDOA, NCAPH, BCL2L12, SDHAP3, SPINDOC, RP11-1166P10.1, POC1A, TUBA1C, TM4SF19, DDX39A, AKT1S1, ACOT7, UBQLN4P1, ZNF777, HMGA1P1, SMPD4, SLC25A22, CCHCR1, NELFB, PKMYT1, TRIM28, PYCR1, TPD52L2,
RP11-552F3.12, DPP3, LMNB2, TP73, TLCD1, TSPAN17, TKFC, CENPM, PRELID1, DLK2, SIGMAR1, GSS, YDJC, PRMT7, PSMD3, TSSC4, PFAS, DNAAF5, MCIDAS, GEMIN4, LRRC20, PMS2CL, NAA10, KIF24, LIG1,
ACTL8, BRME1, CPNE2, NUBP2, CDC25B, SH2D5, CENPO, ELK1, ERAL1, TRAIP, RP11-424C20.2, CNTROB, GRK6, CNN2P1, SGTA, HASPIN, U2AF2, CDK5RAP1, GLB1L2, RASGEF1C, DNAJA3, SYDE1, FPGS, DAMA-236L13.20, CHMP1A
